NKX6-1 (NK6 homeobox 1)
Homo sapiens, ChEA3 tissue library, circulatory

Content: genes co-expressed with the factor in samples of this tissue

Co-expressed genes (300):
OR7E47P SST SLITRK6 HBE1 AC104389.2 FTLP16 MTCYBP16 RP11-2G1.2 RP11-399D15.1 HBBP1 ASS1P6 PUDPP1 ADAMTS8 TRBV7-9 PGM5P4 SGCZ MASP1 IQSEC3 RSPO1 SNAP25 OSR2 GNG5P1 ELANE CH17-13I23.2 CDX1
GSTM5 DEFB108E RP11-467I20.5 QSOX1 HS6ST1 LCE2B KCNG2 SCML2P1 LCE2C PTGER1 RP11-144C9.1 CHN1 SMPDL3A AMBP BDKRB2 TRBV5-8 SMIM43 SOCS1 FGFR4 HR SPON2 RIPOR3 GUCA1A SEMA3B VWA5A
ADAM33 RP11-114M1.3 KRT16P4 SLC13A2 HMGCLL1 CALY TMEM190 TCF21 DENND2A GAPDHP26 WNT5A SLC38A4 LAYN OR8G5 RPS26P4 CLDN23 CDK15 TWIST2 DCN LTBP4 PRRX2 PLPP3 C10orf105 HBG1 ACOT12
GCK F10 RP5-1024G6.9 TRPA1 MRGPRF TNFRSF19 INS-IGF2 IPPKP1 RP11-305A4.5 FIBIN NR2F1 AVPI1 ATP6V0CP3 EEF1A1P20 RASL11A PLEKHO2 GLIS1 SLC51B OR10Q1 PRRT1 GTF2IP1 GLI1 DTX4 MFAP4 SMOC1
BHMT2 CAPNS1P1 COX6B1P2 E2F6P2 GS1-541M1.2 MTRNR2L9 RP11-390C19.1 CTD-2533K21.2 EEF1A1P37 MTND6P13 NKX2-6 TWSG1 SERPINF1 RP11-421B23.2 RP11-449I17.9 RP11-759A9.2 FOXF1 PRYP6 RP11-12D5.5 RP11-618K16.4 PXK CCDC177 RP11-782K4.1 EEF1A1P21 ANGPTL2
TOMM20P3 RP11-589C21.1 CYGB PC FLRT1 LLPHP1 NPY TMEFF2 IGFBP4 RPS12P18 GS1-388B5.1 GSTM4 SOWAHD ALX4 SELENBP1 PF4V1 RPL23AP84 PTN PODNL1 TBC1D2B CTSC IGFBP5 JDP2 MMP23A ADH1A
TBX2 MTCO1P18 FBLN1 CTC-550M4.1 MTCO3P42 MICD ESPNL AMOT CCBE1 PGA5 FZD7 OR7K1P RPSAP27 HBD FBN2 SIX1 MAMLD1 NBPF3 PCOLCE RP11-797H7.1 ALPL TMEM119 DLST A4GNT GS1-259H13.13
PITX2 LEFTY1 PODN OR5AC4P MKX RPL7AP57 COL11A1 SLC1A5 CRYGN RP11-270L13.1 RNF112 KNDC1 RSPO2 VSIR CD248 CYP39A1 RP11-163O19.1 RP11-554D14.1 RP11-168A11.4 AKAP8P1 PCDHGB7 MAPK15 RP11-561C5.7 ANO4 LRRN4CL
ATP5PBP2 RPL39P38 LINC02881 C14orf132 MMP23B C4A SAMD11 AC026369.1 PPP1R2P2 SLC67A1 SPESP1 GGT7 MAB21L1 RPL5P25 TBC1D3C GRK5 JAKMIP3 SEPHS1P1 TRPC3 RP11-248C1.3 CHRM2 CPA6 GLT8D2 GOLGA8VP NUMBL
GTF2IP4 FBLN5 DNM1 RASL12 TRAV30 FMNL1 C1QTNF9B HGF MTHFD2P3 MYLKP1 CCDC33 RARG RP11-6K23.1 NPIPA5 WNT16 RP11-404P21.9 HMGB1P36 RP11-307I14.2 PNMA8B KREMEN1 FGFR1 PDE5A NPC1L1 LYPD6B ADM
WIPI1 PRCD ANKRD65 ODF1 C22orf15 RP11-579D7.8 TREML3P MSRB2 ASIC5 PRSS12 NAALADL1 PCDHGA11 ANKRD35 PMP22 FTLP4 SPTSSA TRABD2A CTD-2313J17.3 SFRP1 RP11-736N17.9 UBBP2 MFF IRS1 RCOR2 LRRC10B
SNX21 ECHDC3 TNFRSF11B SMTNL2 RAP2CP1 GLDN GNGT1 SMIM10 F2RL2 NFATC4 STAR GSTM3 C1RL CRTC1 MAGED4 SERINC2 RAET1G ADGRD1 ACBD6 VAT1L CEND1 SALL1 ALDH2 ISL2 RARRES2
